Gene set: voltage-gated calcium channel complex
Species: Homo sapiens
Database: Harmonizome dataset COMPARTMENTS Text-mining Protein Localization Evidence Scores
Description: A protein complex that forms a transmembrane channel through which calcium ions may pass in response to changes in membrane potential. (Gene Ontology, GO_0005891)
Set type: cellular component
Association: protein-cellular component associations from automated text-mining of biomedical literature
Measurement: association by text-mining

Genes (26):
- CATSPER1 (cation channel sperm associated 1)
- CATSPER2 (cation channel sperm associated 2)
- CATSPER4 (cation channel sperm associated 4)
- CATSPER3 (cation channel sperm associated 3)
- KCNU1 (potassium calcium-activated channel subfamily U member 1)
- SLC9C1 (solute carrier family 9 member C1)
- CATSPERB (catsper channel auxiliary subunit beta)
- CATSPERG (catsper channel auxiliary subunit gamma)
- TRPM5 (transient receptor potential cation channel subfamily M member 5)
- TRPM6 (transient receptor potential cation channel subfamily M member 6)
- CACNA1G (calcium voltage-gated channel subunit alpha1 G)
- TRPM3 (transient receptor potential cation channel subfamily M member 3)
- SOX5 (SRY-box transcription factor 5)
- TRPM4 (transient receptor potential cation channel subfamily M member 4)
- TRPV6 (transient receptor potential cation channel subfamily V member 6)
- TRPV5 (transient receptor potential cation channel subfamily V member 5)
- CLCA4 (chloride channel accessory 4)
- CLCA2 (chloride channel accessory 2)
- TRPM7 (transient receptor potential cation channel subfamily M member 7)
- CLCA1 (chloride channel accessory 1)
- SOX9 (SRY-box transcription factor 9)
- HVCN1 (hydrogen voltage gated channel 1)
- FCGR1A (Fc gamma receptor Ia)
- KCNMA1 (potassium calcium-activated channel subfamily M alpha 1)
- SRY (sex determining region Y)
- CSN1S1 (casein alpha s1)
